PMC10236829-12885 2023 10961 MOESM4 ESM.pdf-15-CEBPA CEBPA
Homo sapiens, Enrichr library Rummagene transcription factors

Study: PMC10236829
Set type: gene sets mined from supplementary tables of open-access papers
Resource: https://rummagene.com/

Genes (12):
- MUC1 (mucin 1, cell surface associated)
- MCPH1 (microcephalin 1)
- BRCA1 (BRCA1 DNA repair associated)
- RBP3 (retinol binding protein 3)
- IPMK (inositol polyphosphate multikinase)
- DNAJC3 (DnaJ heat shock protein family (Hsp40) member C3)
- BECN1 (beclin 1)
- NCK1 (NCK adaptor protein 1)
- DEF6 (DEF6 guanine nucleotide exchange factor)
- BCAN (brevican)
- EGFR (epidermal growth factor receptor)
- MXD1 (MAX dimerization protein 1)
